# ssx1

Organism: Homo sapiens
Source: Harmonizome dataset GeneRIF Biological Term Annotations
Set type: biological term
Association: gene-biological term associations from literature-supported statements describing functions of genes
Measurement: association by literature curation

synovial sarcoma, X breakpoint 1. The product of this gene belongs to the family of highly homologous synovial sarcoma X (SSX) breakpoint proteins. These proteins may function as transcriptional repressors. They are also capable of eliciting spontaneous humoral and cellular immune responses in cancer patients, and are potentially useful targets in cancer vaccine-based immunotherapy. This gene, and also the SSX2 and SSX4 family members, have been involved in t(X;18)(p11.2;q11.2) translocations that are characteristically found in all synovial sarcomas. This translocation results in the fusion of the synovial sarcoma translocation gene on chromosome 18 to one of the SSX genes on chromosome X. The encoded hybrid proteins are likely responsible for transforming activity. Alternative splicing of this gene results in multiple transcript variants. A related pseudogene has been identified on chromosome X. [provided by RefSeq, Jul 2013] (NCBI Entrez Gene Database, 6756)

Genes (6):
CTAG1B, CTAG2, SS18, SS18L1, SSX1, SSX4
